GO term: female pregnancy
Species: Homo sapiens
Database: Gene Ontology annotations
Description: The set of physiological processes that allow an embryo or foetus to develop within the body of a female animal. It covers the time from fertilization of a female ovum by a male spermatozoon until birth.
Identifier: GO:0007565
Synonyms: gestation
Parent terms: is a multi-organism reproductive process; is a multi-multicellular organism process
Child terms with annotated genes: embryo implantation (29); maternal process involved in female pregnancy (32); embryonic process involved in female pregnancy (2)
Aspect: biological process
Evidence codes: IBA biological aspect of ancestor; IDA direct assay; IEA electronic annotation; IEP expression pattern; IMP mutant phenotype; ISS sequence or structural similarity; NAS non-traceable author statement; TAS traceable author statement

Genes annotated directly (40):
- PSG5 (pregnancy specific beta-1-glycoprotein 5): involved in, TAS PMID:1690992
- PSG11 (pregnancy specific beta-1-glycoprotein 11): involved in, TAS PMID:1690992; TAS PMID:7794280
- PSG3 (pregnancy specific beta-1-glycoprotein 3): involved in, TAS PMID:2341148; TAS PMID:3265688
- TEAD3 (TEA domain transcription factor 3): involved in, TAS PMID:9148898
- IDO1 (indoleamine 2,3-dioxygenase 1): involved in, TAS PMID:9712583
- PSG2 (pregnancy specific beta-1-glycoprotein 2): involved in, NAS PMID:3260773
- OVGP1 (oviductal glycoprotein 1): involved in, TAS PMID:9341614
- CLIC5 (CLIC family member 5): involved in, TAS PMID:10793131
- PRLHR (prolactin releasing hormone receptor): involved in, TAS PMID:9607765
- PSG6 (pregnancy specific beta-1-glycoprotein 6): involved in, TAS PMID:1690992; NAS PMID:2271648
- LNPEP (leucyl and cystinyl aminopeptidase): involved in, TAS PMID:8550619
- CRHR1 (corticotropin releasing hormone receptor 1): involved in, NAS PMID:7585095
- NPPA (natriuretic peptide A): involved in, ISS; IEA
- RLN1 (relaxin 1): involved in, NAS PMID:6298628
- CRHBP (corticotropin releasing hormone binding protein): involved in, IEP PMID:1846945; IDA PMID:18559919
- GNAS (GNAS complex locus): involved in, NAS PMID:10729789
- FSHB (follicle stimulating hormone subunit beta): involved in, TAS PMID:8220432
- CRH (corticotropin releasing hormone): involved in, IDA PMID:18559919; TAS PMID:7585095
- HPGD (15-hydroxyprostaglandin dehydrogenase): involved in, IDA PMID:15531523; IBA; IEA
- AMBP (alpha-1-microglobulin/bikunin precursor): involved in, NAS PMID:10097787
- PSG9 (pregnancy specific beta-1-glycoprotein 9): involved in, TAS PMID:1690992; TAS PMID:1922019
- PTHLH (parathyroid hormone like hormone): involved in, TAS PMID:10828849
- ADCYAP1 (adenylate cyclase activating polypeptide 1): involved in, TAS PMID:10698193
- PSG1 (pregnancy specific beta-1-glycoprotein 1): involved in, TAS PMID:1572651
- PSG4 (pregnancy specific beta-1-glycoprotein 4): involved in, TAS PMID:1690992; TAS PMID:7794280
- LGALS9 (galectin 9): involved in, IDA PMID:23242525
- ENDOU (endonuclease, poly(U) specific): involved in, IEP PMID:2350438
- TAC3 (tachykinin precursor 3): involved in, TAS PMID:10866201
- SCGB1A1 (secretoglobin family 1A member 1): involved in, NAS PMID:10587371
- CORIN (corin, serine peptidase): involved in, IMP PMID:22437503; IEA
- OXTR (oxytocin receptor): involved in, TAS PMID:1313946
- PZP (PZP alpha-2-macroglobulin like): involved in, TAS PMID:2692707
- PAPPA (pappalysin 1): involved in, NAS PMID:10077652; NAS PMID:10913121; TAS PMID:7679961
- RLN2 (relaxin 2): involved in, TAS PMID:6548702
- EPYC (epiphycan): involved in, TAS PMID:8975717
- PSG7 (pregnancy specific beta-1-glycoprotein 7): involved in, TAS PMID:1690992
- MAGED2 (MAGE family member D2): involved in, IMP PMID:27120771
- BCL2 (BCL2 apoptosis regulator): involved in, NAS PMID:11530860
- PRL (prolactin): involved in, NAS PMID:7221563; IBA
- COL16A1 (collagen type XVI alpha 1 chain): involved in, TAS PMID:1284248

Genes annotated directly: involved in, IEA (32):
PNOC MMP2 FOSB NODAL SLC38A2 SLC38A1 SLC38A3 ADRA2A HSD11B2 CAPN2 SLC19A1 CLDN4 UCN ADRA2B SLC2A1 TGFB1 FOS ITGA2 ITGA5 CD38 GHSR OXT IGFBP2 LEP CAD
KRAS IGFBP5 ABCC8 UPRT GNRH1 SPHK2 RARA

Further genes annotated to more specific terms (52):
ANGPT2 TPPP3 TLE6 RGS2 SMAD3 PTN ACOD1 GHRL KLF1 EMP2 IL1B MIR21 NDP DSG1 PARP1 SMAD2 PCSK5 VDR IGFBP7 PRLR ACVR2B FBLN1 APOL2 CALCA STC2
TRO PARP2 STOX2 FUT7 TCF23 STC1 ACE2 HAVCR2 TGFBR1 MSTN ITGB3 SOD1 APLF IL11RA ADCY7 BSG PPARD TMED2 RPL29 SPP1 PRNP PTGFR NPFF DCAF13 NDRG3
AGRP IHH
